Organism: Mus musculus
Source: CellMarker 2.0
Tissue: Peripheral blood
Condition: normal

Marker genes (1):
- Ctla4 (cytotoxic T-lymphocyte-associated protein 4): experiment (PMID 31991489)

Cell type: Regulatory T(Treg) cell, Peripheral blood
Cell Ontology: CL:0000815
Papers: Allergen alters IL-2/伪IL-14-based Treg expansion but not tolerance induction in an allergen-specific mouse model. Allergy 2020 (PMID 31991489)
